positive regulation of activation of Janus kinase activity (GO:0010536)
Mus musculus, miEAA, GO Annotations indirect mature

microRNAs (1):
- mmu-miR-155-5p
